Organism: Homo sapiens
Source: GeneSigDB
Tissue: Brain
Study organism: Human
Platform: affy_U133Plus2
Source paper: PMID 20018718, TableS21

Genes (128):
- LL0XNC01-157D4.1
- LYLDT1 (lysosomal-lipid droplet tether 1)
- MRTO4 (MRT4 homolog, ribosome maturation factor)
- TAF6L (TATA-box binding protein associated factor 6 like)
- TRIB1 (tribbles pseudokinase 1)
- RP11-391M1.3
- MGST1 (microsomal glutathione S-transferase 1)
- RNLS (renalase, FAD dependent amine oxidase)
- FAM20A (FAM20A golgi associated secretory pathway pseudokinase)
- LEPR (leptin receptor)
- RP11-333A23.4
- TAB3 (TGF-beta activated kinase 1 (MAP3K7) binding protein 3)
- RAB39A (RAB39A, member RAS oncogene family)
- TBX5 (T-box transcription factor 5)
- IFI44 (interferon induced protein 44)
- MBP (myelin basic protein)
- CHRNB3 (cholinergic receptor nicotinic beta 3 subunit)
- SEMA5A (semaphorin 5A)
- MBD5 (methyl-CpG binding domain protein 5)
- QKI (QKI, KH domain containing RNA binding)
- AC015969.3
- ANXA1 (annexin A1)
- PRF1 (perforin 1)
- MCCC1 (methylcrotonyl-CoA carboxylase subunit 1)
- ANXA10 (annexin A10)
- RP1-17K7.2
- VEGFA (vascular endothelial growth factor A)
- ZFAND2A (zinc finger AN1-type containing 2A)
- RP11-792D21.2
- PHC3 (polyhomeotic homolog 3)
- RUBCNL (rubicon like autophagy enhancer)
- RP3-390O13.1
- GAREM1 (GRB2 associated regulator of MAPK1 subtype 1)
- ZNF536 (zinc finger protein 536)
- HS6ST1 (heparan sulfate 6-O-sulfotransferase 1)
- TMEM232 (transmembrane protein 232)
- STEEP1 (STING1 ER exit protein 1)
- DRICH1 (aspartate rich 1)
- HMOX1 (heme oxygenase 1)
- CCT5 (chaperonin containing TCP1 subunit 5)
- ZNF507 (zinc finger protein 507)
- PHF24 (PHD finger protein 24)
- FGFR1OP2 (FGFR1 oncogene partner 2)
- GCLM (glutamate-cysteine ligase modifier subunit)
- PYY (peptide YY)
- DNAJB1 (DnaJ heat shock protein family (Hsp40) member B1)
- AK2 (adenylate kinase 2)
- SDCCAG8 (SHH signaling and ciliogenesis regulator SDCCAG8)
- FCHO2 (FCH and mu domain containing endocytic adaptor 2)
- LAIR2 (leukocyte associated immunoglobulin like receptor 2)
- GLS2 (glutaminase 2)
- CFAP299 (cilia and flagella associated protein 299)
- HNRNPH1 (heterogeneous nuclear ribonucleoprotein H1)
- MED18 (mediator complex subunit 18)
- ATF3 (activating transcription factor 3)
- HSPA1B (heat shock protein family A (Hsp70) member 1B)
- PLXNA3 (plexin A3)
- CHD9 (chromodomain helicase DNA binding protein 9)
- TRIB3 (tribbles pseudokinase 3)
- ITGAX (integrin subunit alpha X)
- YPEL1 (yippee like 1)
- PPP1R3E (protein phosphatase 1 regulatory subunit 3E)
- SPX (spexin hormone)
- ACTA2 (actin alpha 2, smooth muscle)
- CDC42SE2 (CDC42 small effector 2)
- RP11-381O7.3
- BACH2 (BACH transcriptional regulator 2)
- USF3 (upstream transcription factor family member 3)
- TRIM15 (tripartite motif containing 15)
- RPAIN (RPA interacting protein)
- GINS4 (GINS complex subunit 4)
- MEIS1 (Meis homeobox 1)
- BAHCC1 (BAH domain and coiled-coil containing 1)
- ZC2HC1A (zinc finger C2HC-type containing 1A)
- CECR9 (cat eye syndrome chromosome region, candidate 9)
- ANXA3 (annexin A3)
- FRZB (frizzled related protein)
- RBM3 (RNA binding motif protein 3)
- ACRV1 (acrosomal vesicle protein 1)
- TEX13A (testis expressed 13A)
- AHDC1 (AT-hook DNA binding motif containing 1)
- DNAJA4 (DnaJ heat shock protein family (Hsp40) member A4)
- LRRC7 (leucine rich repeat containing 7)
- CBS (cystathionine beta-synthase)
- RP11-404O13.1
- AC068858.1
- DLGAP1 (DLG associated protein 1)
- FCRLA (Fc receptor like A)
- ZFHX3 (zinc finger homeobox 3)
- ZNF596 (zinc finger protein 596)
- PCDH10 (protocadherin 10)
- ITGB1 (integrin subunit beta 1)
- FCRL2 (Fc receptor like 2)
- PEX6 (peroxisomal biogenesis factor 6)
- DDIT4 (DNA damage inducible transcript 4)
- PLAAT4 (phospholipase A and acyltransferase 4)
- ANKRD12 (ankyrin repeat domain 12)
- LGALS8 (galectin 8)
- OLAH (oleoyl-ACP hydrolase)
- RP11-613M10.8
- PCDH11Y (protocadherin 11 Y-linked)
- ST18 (ST18 C2H2C-type zinc finger transcription factor)
- WAPL (WAPL cohesin release factor)
- FAM111B (FAM111 trypsin like peptidase B)
- TMEM201 (transmembrane protein 201)
- TTLL5 (tubulin tyrosine ligase like 5)
- ZCWPW2 (zinc finger CW-type and PWWP domain containing 2)
- BICC1 (BicC family RNA binding protein 1)
- ST6GALNAC3 (ST6 N-acetylgalactosaminide alpha-2,6-sialyltransferase 3)
- C2CD3 (C2 domain containing 3 centriole elongation regulator)
- DDX60L (DExD/H-box 60 like)
- TMEM71 (transmembrane protein 71)
- CHAC1 (ChaC glutathione specific gamma-glutamylcyclotransferase 1)
- RP11-325F22.3
- CDH19 (cadherin 19)
- KYNU (kynureninase)
- CADM2 (cell adhesion molecule 2)
- ITGB2 (integrin subunit beta 2)
- RP11-396C23.2
- LPP (LIM domain containing preferred translocation partner in lipoma)
- TSLP (thymic stromal lymphopoietin)
- ZNF280B (zinc finger protein 280B)
- SVIL (supervillin)
- IL24 (interleukin 24)
- ZNF829 (zinc finger protein 829)
- MYO9A (myosin IXA)
- APP (amyloid beta precursor protein)
- FOS (Fos proto-oncogene, AP-1 transcription factor subunit)

Signature: Brain_Berdasco09_154genes
Table S2. List of human sequences with a >2-fold upregulation (top) and with a >2-fold downregulation (down) using the GeneChip Human Genome U133 Plus 2.0 Arrays (Affymetryx) after NSD1 knockdown by RNAi
